Cell type: Neuron, Pancreas
Species: Homo sapiens
Database: CellMarker 2.0
Cell Ontology: CL:0000540
Papers: A 3D system to model human pancreas development and its reference single-cell transcriptome atlas identify signaling pathways required for progenitor expansion. Nature communications 2021 (PMID 34035279)
Tissue: Pancreas
Condition: normal

Marker genes (2):
- PRPH (peripherin): experiment (PMID 34035279)
- GAP43 (growth associated protein 43): experiment (PMID 34035279)
